(S)-NIMODIPINE
Homo sapiens, Probes & Drugs

Targets (5):
- CYP1A2 (cytochrome P450 family 1 subfamily A member 2): biochemical pActivity 4.9
- CYP2C19 (cytochrome P450 family 2 subfamily C member 19): biochemical pActivity 6.0
- CYP2C9 (cytochrome P450 family 2 subfamily C member 9): biochemical pActivity 6.2
- CYP3A4 (cytochrome P450 family 3 subfamily A member 4): biochemical pActivity 5.6
- LMNA (lamin A/C): biochemical pActivity 7.0
